G81198YO
Homo sapiens, Enrichr library GlyGen Glycosylated Proteins 2022

Set type: proteins carrying a glycan
Resource: https://www.glygen.org/

Genes (46):
- ASPN (asporin)
- AZGP1 (alpha-2-glycoprotein 1, zinc-binding)
- BGN (biglycan)
- BPNT2 (3'(2'), 5'-bisphosphate nucleotidase 2)
- CD59 (CD59 molecule (CD59 blood group))
- CGA (glycoprotein hormones, alpha polypeptide)
- CLSTN2 (calsyntenin 2)
- CLU (clusterin)
- CNN3 (calponin 3)
- COL12A1 (collagen type XII alpha 1 chain)
- COL14A1 (collagen type XIV alpha 1 chain)
- CP (ceruloplasmin)
- DCN (decorin)
- FBLN5 (fibulin 5)
- FMOD (fibromodulin)
- GFRA1 (GDNF family receptor alpha 1)
- GLG1 (golgi glycoprotein 1)
- GOLM1 (golgi membrane protein 1)
- KLK3 (kallikrein related peptidase 3)
- KNG1 (kininogen 1)
- LFNG (LFNG O-fucosylpeptide 3-beta-N-acetylglucosaminyltransferase)
- LHB (luteinizing hormone subunit beta)
- LTF (lactotransferrin)
- LUM (lumican)
- OLFM4 (olfactomedin 4)
- OLFML3 (olfactomedin like 3)
- PAEP (progestagen associated endometrial protein)
- PIGR (polymeric immunoglobulin receptor)
- PIP (prolactin induced protein)
- PLAT (plasminogen activator, tissue type)
- POSTN (periostin)
- PRELP (proline and arginine rich end leucine rich repeat protein)
- PROC (protein C, inactivator of coagulation factors Va and VIIIa)
- PROM1 (prominin 1)
- PSAP (prosaposin)
- PTGDS (prostaglandin D2 synthase)
- PTGFRN (prostaglandin F2 receptor inhibitor)
- PTK7 (protein tyrosine kinase 7 (inactive))
- SCGB2A2 (secretoglobin family 2A member 2)
- SSR1 (signal sequence receptor subunit 1)
- STC2 (stanniocalcin 2)
- THBS1 (thrombospondin 1)
- TIMP1 (TIMP metallopeptidase inhibitor 1)
- UMOD (uromodulin)
- WFDC2 (WAP four-disulfide core domain 2)
- YIPF3 (Yip1 domain family member 3)
